muc16
Homo sapiens, Harmonizome dataset GeneRIF Biological Term Annotations

mucin 16, cell surface associated.  (NCBI Entrez Gene Database, 94025)

Set type: biological term
Association: gene-biological term associations from literature-supported statements describing functions of genes
Measurement: association by literature curation

Genes (14):
MUC16, TNFSF10, MSLN, TNFRSF10B, SELL, MIR200C, MUC1, SELP, MUC4, CFLAR, MUC5AC, NOTCH3, JAK2, SELE
